GO term: dense core granule cytoskeletal transport
Species: Mus musculus
Database: Gene Ontology annotations
Description: The directed movement of dense core granules along cytoskeletal fibers, such as microtubules or actin filaments.
Identifier: GO:0099519
Synonyms: dense core vesicle cytoskeletal trafficking
Parent terms: is a vesicle cytoskeletal trafficking; is a dense core granule transport
Child terms with annotated genes: anterograde neuronal dense core vesicle transport (4); retrograde neuronal dense core vesicle transport (5)
Aspect: biological process
Evidence codes: IEA electronic annotation; IMP mutant phenotype; ISO sequence orthology; ISS sequence or structural similarity

Genes annotated directly (4):
- Kif1a (kinesin family member 1A): involved in, ISS; ISO
- Ppfia2 (protein tyrosine phosphatase, receptor type, f polypeptide (PTPRF), interacting protein (liprin), alpha 2): involved in, ISS; ISO
- Syt4 (synaptotagmin IV): involved in, IMP PMID:29166604; ISO; IEA
- Tanc2 (tetratricopeptide repeat, ankyrin repeat and coiled-coil containing 2): involved in, ISS; ISO

Further genes annotated to more specific terms (5):
Kif5a, Sybu, Kif1c, Kif5b, Kif1b
